Organism: Drosophila melanogaster
Source: Gene Ontology annotations
Aspect: molecular function
Evidence codes: IBA biological aspect of ancestor; IDA direct assay; IEA electronic annotation; IMP mutant phenotype; TAS traceable author statement

Genes annotated directly (5):
- Ras85D (Ras oncogene at 85D): enables, IDA (has input Raf; part of positive regulation of ERK1 and ERK2 cascade; part of Ras protein signal transduction) PMID:16600912; IEA
- cta (concertina): enables, TAS (part of G protein-coupled receptor signaling pathway; occurs in cytosol; directly positively regulates GTPase activity) PMID:26345366; IBA; IEA
- CG17760 (uncharacterized protein): enables, IBA; IEA
- Galphaq (G protein alpha subunit q): enables, IMP PMID:7946351; IBA; IEA
- CG30054 (uncharacterized protein): enables, IBA; IEA

Genes annotated directly: enables, IBA (6):
CG43324, Galphaf, Galphai, Galphao, Galphas, Ggamma1

Genes annotated directly: enables, IEA (26):
- Arf1 (ADP ribosylation factor 1)
- Cdc42 (Cell division cycle 42)
- CG5160 (uncharacterized protein)
- CG8519 (uncharacterized protein)
- Mtl (Mig-2-like)
- Rab14 (Rab14)
- Rab19 (Rab19)
- Rab2 (Rab2)
- Rab23 (Rab23)
- Rab26 (Rab26)
- Rab30 (Rab30)
- Rab4 (Rab4)
- Rab5 (Rab5)
- Rab7 (Rab7)
- Rab9 (Rab9)
- RabX5 (RabX5)
- Rac1 (Rac1)
- Rala (Ras-like protein A)
- Rap1 (Rap1 GTPase)
- Rap2l (Ras-associated protein 2-like)
- Ras64B (Ras oncogene at 64B)
- Rho1 (Rho1)
- RhoBTB (Rho-related BTB domain containing)
- RhoL (Rho-like)
- Ric (Ras-related protein interacting with calmodulin)
- Sar1 (Secretion-associated Ras-related 1)

GO term: G protein activity
A molecular function regulator that cycles between active GTP-bound and inactive GDP-bound states. In its active state, binds to a variety of effector proteins to regulate cellular processes. Intrinsic GTPase activity returns the G protein to its GDP-bound state. The return to the GDP-bound state can be accelerated by the action of a GTPase-activating protein (GAP).
Identifier: GO:0003925
Synonyms: signaling G protein activity
Parent terms: is a GTPase activity; is a molecular function regulator activity
